Curated Gene Ontology annotations of one organism
Evidence codes: ISS sequence or structural similarity

cell surface (cellular component, GO:0009986)
- Mlac1 (Laccase 1): located in, ISS

Organism: Metarhizium hybridum
